Organism: Homo sapiens
Source: Probes & Drugs

Targets (4):
- DRD1 (dopamine receptor D1): biochemical pActivity 6.1
- DRD2 (dopamine receptor D2): cellular pActivity 6.7
- DRD3 (dopamine receptor D3): cellular pActivity 6.51
- DRD4 (dopamine receptor D4): cellular pActivity 8.55

Compound: PD089881
